CDC42BPA
Homo sapiens, Harmonizome dataset PhosphoSitePlus Substrates of Kinases

CDC42 binding protein kinase alpha (DMPK-like). The protein encoded by this gene is a member of the Serine/Threonine protein kinase family. This kinase contains multiple functional domains. Its kinase domain is highly similar to that of the myotonic dystrophy protein kinase (DMPK). This kinase also contains a Rac interactive binding (CRIB) domain, and has been shown to bind CDC42. It may function as a CDC42 downstream effector mediating CDC42 induced peripheral actin formation, and promoting cytoskeletal reorganization. Multiple alternatively spliced transcript variants have been described, and the full-length nature of two of them has been reported. [provided by RefSeq, Jul 2008] (NCBI Entrez Gene Database, 8476)

Link: http://www.ncbi.nlm.nih.gov/gene/8476
Set type: kinase
Association: substrate-kinase associations from low-throughput or high-throughput phosphoproteomics data
Measurement: association by data aggregation

Genes (2):
CDC42BPA MYL9
